Organism: Homo sapiens
Source: Enrichr library Metabolomics Workbench Metabolites 2022
Set type: enzymes and proteins linked to a metabolite
Resource: https://www.metabolomicsworkbench.org/

Genes (21):
- PLB1 (phospholipase B1)
- LPCAT4 (lysophosphatidylcholine acyltransferase 4)
- PLA2G4E (phospholipase A2 group IVE)
- PLA2G4D (phospholipase A2 group IVD)
- PLA2G6 (phospholipase A2 group VI)
- PLA2G2A (phospholipase A2 group IIA)
- PLA2G4A (phospholipase A2 group IVA)
- LYPLA1 (lysophospholipase 1)
- PLA2G4B (phospholipase A2 group IVB)
- PLA2G5 (phospholipase A2 group V)
- PLA2G4F (phospholipase A2 group IVF)
- PLA2G4C (phospholipase A2 group IVC)
- PLA2G2E (phospholipase A2 group IIE)
- LPCAT3 (lysophosphatidylcholine acyltransferase 3)
- PLA2G2F (phospholipase A2 group IIF)
- MBOAT2 (membrane bound glycerophospholipid O-acyltransferase 2)
- PLA2G3 (phospholipase A2 group III)
- PLA2G1B (phospholipase A2 group IB)
- PLA2G10 (phospholipase A2 group X)
- PLA2G2D (phospholipase A2 group IID)
- MBOAT1 (membrane bound glycerophospholipid O-acyltransferase 1)

Gene set: 1-Acyl-sn-glycero-3-phosphoethanolamine
